Keloid
Homo sapiens, Harmonizome dataset DisGeNET Gene-Disease Associations

A tough heaped-up scar that rises quite abruptly above the rest of the skin. It is irregularly shaped and tends to enlarge progressively. Keloids arise when there is too much collagen formed in the dermis during the repair of connective tissue. (BRENDA Tissue and Enzyme Source Ontology, BTO_0003669)

Link: https://www.disgenet.org/browser/0/1/0/C0022548
Set type: disease
Association: gene-disease associations curated from genetic association studies
Measurement: genetic association by data aggregation from genome-wide association and other genetic association studies

Genes (157):
SMAD2, CXCR1, BMP1, ADAM33, DCN, COMP, SMAD4, MMP2, COL5A1, S100A4, WNT2, APOL1, TINAGL1, MIF, CDH11, SMN2, RAN, FTL, HTRA1, GSK3B, HSPB2, PPARG, NR3C1, FGF2, ASPN,
NEDD4, SERPINF1, PRDX2, FN1, IL17A, EIF5A, HSPB3, S100A8, HSPA4, TP63, SMAD7, CTNNB1, SERPINH1, TP53, MMP13, HSPA9, APC, HNRNPH3, SERPINB5, PIK3CA, MYH9, CTHRC1, MMP1, VEGFA, PTN,
FOXM1, SFRP1, CDK11B, SPP1, MYH8, AKT1, HSPB1, CAV1, NLRC5, LGALS1, HAS1, YAP1, FAP, MT1A, EGFR, IL22, EP300, SIRT3, CCK, SMAD3, CTSD, TAGLN, BGN, EDN1, SKOR1,
SFN, DDR1, ATP7A, S100A10, S100A12, IL10, TGFB1, CRABP1, FTH1, ARG1, ACTRT2, FLNA, ACTB, CTSB, VDR, SERPINB2, MMP19, MYL6B, TGFBI, LAMA1, SMN1, FBN2, PTEN, ARHGDIA, TNF,
ITGA5, COL3A1, TPM1, PIK3CG, FOXL2, TIMP1, FGG, COL1A1, DPP4, HBD, CREBBP, KLF10, HMGB1, HLA-DQB1, COL10A1, PIK3CD, TPSB2, SERPINE1, S100A9, AGT, PTGS1, PFN1, HLA-DRB1, PDGFA, ATP6AP2,
STAT3, RUNX2, CCN2, GLB1, REN, CDKN2A, NRG1, ACE, PIK3CB, SMUG1, HLA-DQA1, CLIC1, CALCA, GDF9, TNC, CAPG, IGF1R, ALB, POSTN, HUS1B, CCND1, IL6, RTTN, CXCL12, MYDGF,
TNFAIP6, DDR2, PRDX1, OSM, CTSG, HGF, VIM
